# superpathway of methionine degradation Homo sapiens PWY-5328

Organism: Homo sapiens
Source: Enrichr library HumanCyc 2016
Set type: genes taking part in a curated pathway
Resource: http://humancyc.org/

Genes (17):
AHCY BCKDHA BCKDHB CBS CDO1 CTH DBT DLD GOT1 MAT1A MAT2A MAT2B MCEE MMUT PCCA PCCB SUOX
